glycine decarboxylation via glycine cleavage system
Canis lupus familiaris, Gene Ontology annotations

The chemical reactions and pathways resulting in the breakdown of glycine by oxidative cleavage to carbon dioxide, ammonia, and a methylene group, mediated by enzymes of the glycine cleavage complex.

Identifier: GO:0019464
Parent terms: is a glycine catabolic process
Aspect: biological process
Evidence codes: IBA biological aspect of ancestor; IEA electronic annotation; ISS sequence or structural similarity

Genes annotated directly (5):
- A0A8I3N6Q9: involved in, IBA
- A0A8I3S8Y2: involved in, IEA; IBA
- AMT (aminomethyltransferase): involved in, ISS; IBA
- GCSH (glycine cleavage system protein H): involved in, IEA; IBA
- GLDC (glycine decarboxylase): involved in, IBA; IEA
